Choreoacanthocytosis
Homo sapiens, Enrichr library Rare Diseases GeneRIF Gene Lists

Set type: genes associated with a disease
Resource: https://www.ncbi.nlm.nih.gov/gene/about-generif

Genes (9):
- ACTB (actin beta)
- ADD2 (adducin 2)
- EPB41 (erythrocyte membrane protein band 4.1)
- KEL (Kell metallo-endopeptidase (Kell blood group))
- LYN (LYN proto-oncogene, Src family tyrosine kinase)
- PANK2 (pantothenate kinase 2)
- SLC4A1 (solute carrier family 4 member 1 (Diego blood group))
- VPS13A (vacuolar protein sorting 13 homolog A)
- XK (X-linked Kx blood group antigen, Kell and VPS13A binding protein)
